dopamine catabolic process
Homo sapiens, Harmonizome dataset GO Biological Process Annotations 2023

The chemical reactions and pathways resulting in the breakdown of dopamine, a catecholamine neurotransmitter and a metabolic precursor of noradrenaline and adrenaline. (Gene Ontology, GO_0042420)

Link: http://amigo.geneontology.org/amigo/term/GO_0042420
Set type: biological process
Association: gene-biological process associations from curated gene annotations
Measurement: association by literature curation

Genes (8):
- MOXD1 (monooxygenase DBH like 1)
- MAOA (monoamine oxidase A)
- SULT1A3 (sulfotransferase family 1A member 3)
- LRTOMT (leucine rich transmembrane and O-methyltransferase domain containing)
- DBH (dopamine beta-hydroxylase)
- MOXD2P (monooxygenase DBH like 2, pseudogene)
- COMT (catechol-O-methyltransferase)
- MAOB (monoamine oxidase B)
